# ZNF547 (zinc finger protein 547)

Organism: Homo sapiens
Source: ChEA3 tissue library, hematopoietic
Content: genes co-expressed with the factor in samples of this tissue

Co-expressed genes (300):
RP11-1396O13.1, RP4-620F22.3, RP11-192C21.3, CNN2P2, ZNF705CP, NIPA2P4, CTD-2537L20.1, MTCYBP6, TMEM82, RP11-737G21.1, RP11-613M5.1, RP5-961K14.1, AP000457.2, LHFPL4, RP5-903E17.2, OR9P1P, AC013410.2, GRAMD4P5, PRAMEF26, AC018696.1, RP11-861L17.2, GRM2, EFNA5, RBMS1P1, ADIG,
RP1-169I5.4, C11orf91, DAZ3, CYP11B2, EEF1DP1, RP4-761I2.5, AC004022.7, GRM3, RP11-758H6.1, PRAMEF27, RP11-44I10.5, EPB41L4B, RPL10P14, BRD9P1, ZNF208, RP11-320N7.1, PPP1R26P5, SHMT1P1, AC034198.7, OR10G8, ATP2A1, GSTA1, DAZ1, CTD-2197M16.1, GRPEL2P1,
CBY3, DEFB121, ZDHHC4P1, PRAMEF9, SQSTM1P1, LRP4, SLC22A24, GSTA12P, AK4P5, DENND2B, EIF4BP6, OR52M1, DAZ2, PLAAT3, DCP1B, RP11-331H2.4, LYSMD4, CHD8, ABCD1P5, ERICH4, IMP3P1, KRTAP19-2, OR10A7, NAV2, GPAA1P1,
MEGF11, NMS, FTLP13, RP11-751L19.1, RP11-15E1.6, SURF6P1, RP11-416K24.1, ESR1, EIF1P2, ENPP7P3, RP11-1109M24.15, GU182351.6, HSD11B1, SAR1A, CCDC66, TMPRSS11A, TOMM70, OR7C1, PRAMEF25, AC171558.3, SNCAIP, CFL1P4, KBTBD12, KALRN, RP11-154D6.2,
MBD1, POLE, GUCY2C, MFSD8, RP11-705C15.2, RP11-149P14.1, A4GNT, DEFA6, CCDC183, GU182353.1, HNRNPA3P2, SIGLEC17P, GHSR, KIF17, FPGT-TNNI3K, ZNG1E, PIK3R6, SIRAL1, RP11-415H23.4, NME5, RP11-244K5.6, TSPY20P, DPEP2, UBE2V1P11, PLA2G2E,
EPYC, STPG2, TRIM4, ZNF677, GPAA1P2, KLRB1, KRT18P14, TNFSF11, KB-1562D12.2, OR52L1, ADGRV1, SSX6P, OR4L1, PAICSP1, KIAA0319, TASOR, KRTAP6-2, RP11-58K22.2, ADD3, PTGDR, C12orf56, RP11-639F1.3, TEKT2, COX16, MTATP6P27,
MTMR7, FTH1P26, NCAM1, RP11-109M19.4, AKR7L, IL22RA2, CTD-3187F8.6, SIGLEC1, TNFRSF11A, RAB40B, WDR4, OR1A2, RP11-57C19.2, RP11-467J12.2, PIP5K1A, RP11-844P9.4, SLC38A4, CFAP210, UCMA, MFN1, RP11-76E16.2, SCAPER, MBD3L1, MRPS21P3, ENPP7P5,
ZNF646P1, CABP2, TMEM143, FABP7P1, BICC1, MEP1A, SLC19A2, SPMIP10, RP1-37M3.8, BEND4, HMGB3P2, AC109815.2, TYR, RP11-26C10.1, TPTEP1, RP11-548K12.4, RP11-472B18.1, GEMIN2P2, SRSF4, SPRED2, RP11-2H8.4, OR5I1, COL6A6, RPSAP54, THEM7P,
SHF, ZNG1A, HEPHL1, PABIR2, MOV10, ZIC3, MIR1199, MRPS18C, RP11-190A12.7, RP11-248C1.4, MYF5, CCNQP2, SNRPFP4, TFAP2E, GREB1L, UTP14C, RP11-119H12.3, CFAP20DC, SLC25A43, AC144838.3, EEF1A1P32, ARHGEF39, SLC5A3, TRBV5-5, KMT5AP1,
PCMTD1P7, SERPINA3, RP11-665C14.1, KLHL28, RP11-205M3.1, DEFB107A, EXOC1, IL1RAPL1, AF213884.1, TPGS1, RPL37P3, PPIL1P1, TAAR2, GAPDHP34, DAZ4, MEIG1, DEFB107B, TRIP4, AC096775.2, PEX26, NUDT16L2P, RP11-382N13.4, STAG2, ATP5MFP1, BIVM-ERCC5,
TM2D2, RP11-864I4.1, DNAJA1P1, RP11-255H23.2, SMARCA2, CTD-2192J16.24, ONECUT1, MYCT1, HUNK, CCDC170, SLC31A1P1, MLN, CLIP1, CCDC121, RP11-551L14.4, UBASH3B, SSX9P, VTN, SPAG8, GADL1, CCDC30, FAM151A, SEPHS1, CCZ1B, MYRFL,
SPATA22, ERVW-1, NLRP8, RP11-402K9.1, CDH6, FGF4, RPS6KL1, TMEM207, RP11-108F14.1, PTGES3P2, ZNF91, TYW5, UBXN7, RP11-1166P10.6, IPO11, ATG5, DYDC1, SLC39A12, CACNA2D1, MRPS17P1, GDPD4, TESMIN, RP11-56B16.1, TMX2-CTNND1, ZNF385D
